Mesenchymal cells, Skin
Homo sapiens, singleCellBase

Papers: Human Dermal Fibroblast Subpopulations Are Conserved across Single-Cell RNA Sequencing Studies
Tissue: Skin

Markers, PMID 33385399 (5):
TNN, POSTN, ASPN, SFRP1, GPC3
